Cuticle
Homo sapiens, Enrichr library Jensen TISSUES

Set type: genes or proteins expressed in a tissue or cell type
Resource: http://tissues.jensenlab.org/

Genes (62):
- KRT34 (keratin 34)
- SLC25A40 (solute carrier family 25 member 40)
- KRT74 (keratin 74)
- NKD1 (NKD inhibitor of Wnt signaling pathway 1)
- PCSK6 (proprotein convertase subtilisin/kexin type 6)
- ZNF362 (zinc finger protein 362)
- KRTAP26-1 (keratin associated protein 26-1)
- NEK7 (NIMA related kinase 7)
- KRTAP27-1 (keratin associated protein 27-1)
- PPP2R3A (protein phosphatase 2 regulatory subunit B''alpha)
- KRTAP5-4 (keratin associated protein 5-4)
- TMEM37 (transmembrane protein 37)
- KRT28 (keratin 28)
- KRTAP24-1 (keratin associated protein 24-1)
- KRT35 (keratin 35)
- KRT36 (keratin 36)
- KRTAP25-1 (keratin associated protein 25-1)
- KRT82 (keratin 82)
- ACSL1 (acyl-CoA synthetase long chain family member 1)
- KRTAP2-4 (keratin associated protein 2-4)
- CHIA (chitinase acidic)
- KRTAP19-3 (keratin associated protein 19-3)
- NOTUM (notum, palmitoleoyl-protein carboxylesterase)
- DEGS1 (delta 4-desaturase, sphingolipid 1)
- KRT25 (keratin 25)
- DUBR (DPPA2 upstream binding RNA)
- TBC1D13 (TBC1 domain family member 13)
- KRT32 (keratin 32)
- KRT71 (keratin 71)
- CNFN (cornifelin)
- PLPBP (pyridoxal phosphate binding protein)
- KRTAP5-1 (keratin associated protein 5-1)
- POLR2B (RNA polymerase II subunit B)
- KRT27 (keratin 27)
- F3 (coagulation factor III, tissue factor)
- KRTAP5-9 (keratin associated protein 5-9)
- KRT38 (keratin 38)
- SNORD1B (small nucleolar RNA, C/D box 1B)
- COASY (Coenzyme A synthase)
- ACSL6 (acyl-CoA synthetase long chain family member 6)
- ATXN7L3 (ataxin 7 like 3)
- LGALS4 (galectin 4)
- F2 (coagulation factor II, thrombin)
- TCHH (trichohyalin)
- ANKS3 (ankyrin repeat and sterile alpha motif domain containing 3)
- CUTA (cutA divalent cation tolerance homolog)
- KRT40 (keratin 40)
- FARP1 (FERM, ARH/RhoGEF and pleckstrin domain protein 1)
- KRT84 (keratin 84)
- EXOC8 (exocyst complex component 8)
- HOXC13 (homeobox C13)
- CER1 (cerberus 1, DAN family BMP antagonist)
- CHIT1 (chitinase 1)
- KRT31 (keratin 31)
- KRT33B (keratin 33B)
- KRT73 (keratin 73)
- RRM1 (ribonucleotide reductase catalytic subunit M1)
- RRM2 (ribonucleotide reductase regulatory subunit M2)
- F10 (coagulation factor X)
- KRT33A (keratin 33A)
- S100A3 (S100 calcium binding protein A3)
- NEK9 (NIMA related kinase 9)
